tRNA pseudouridine synthesis
Sus scrofa, Gene Ontology annotations

The intramolecular conversion of uridine to pseudouridine in a tRNA molecule.

Identifier: GO:0031119
Parent terms: is a pseudouridine synthesis; is a tRNA modification
Child terms with annotated genes: mitochondrial tRNA pseudouridine synthesis (2)
Aspect: biological process
Evidence codes: IBA biological aspect of ancestor; IEA electronic annotation

Genes annotated directly (3):
- PUS1 (pseudouridine synthase 1): involved in, IEA; IBA
- PUS10 (pseudouridine synthase 10): involved in, IBA; IEA
- PUS3 (pseudouridine synthase 3): involved in, IBA; IEA

Genes annotated directly: involved in, IEA (4):
- RPUSD1 (RNA pseudouridine synthase domain containing 1)
- RPUSD2 (RNA pseudouridine synthase domain containing 2)
- TRUB1 (TruB pseudouridine synthase family member 1)
- PUS7 (pseudouridine synthase 7)

Further genes annotated to more specific terms (2):
- RPUSD4 (RNA pseudouridine synthase D4)
- TRUB2 (TruB pseudouridine synthase family member 2)
